negative regulation of SCF-dependent proteasomal ubiquitin-dependent catabolic process
Sus scrofa, Gene Ontology annotations

Any process that stops or decreases the rate, frequency or extent of SCF-dependent proteasomal ubiquitin-dependent protein catabolic process, the chemical reactions and pathways resulting in the breakdown of a protein or peptide by hydrolysis of its peptide bonds, initiated by the covalent attachment of ubiquitin, with ubiquitin-protein ligation catalyzed by an SCF (Skp1/Cul1/F-box protein) complex, and mediated by the proteasome.

Identifier: GO:0062026
Parent terms: is a negative regulation of proteasomal ubiquitin-dependent protein catabolic process; is a regulation of SCF-dependent proteasomal ubiquitin-dependent protein catabolic process
Regulates: negatively regulates SCF-dependent proteasomal ubiquitin-dependent protein catabolic process
Aspect: biological process
Evidence codes: IBA biological aspect of ancestor; IEA electronic annotation

Genes annotated directly (3):
- FBXO32 (F-box protein 32): involved in, IEA
- KAT2A (lysine acetyltransferase 2A): involved in, IEA
- STYX (serine/threonine/tyrosine interacting protein): involved in, IBA; IEA
